Organism: Homo sapiens
Source: Enrichr library DisGeNET
Set type: genes associated with a disease
Resource: https://www.disgenet.org

Genes (26):
- WNT10A (Wnt family member 10A)
- ERCC5 (ERCC excision repair 5, endonuclease)
- PMS2 (PMS1 homolog 2, mismatch repair system component)
- TMC8 (transmembrane channel like 8)
- DICER1 (dicer 1, ribonuclease III)
- POLH (DNA polymerase eta)
- MLH1 (mutL homolog 1)
- KEAP1 (kelch like ECH associated protein 1)
- PTCH1 (patched 1)
- KRAS (KRas proto-oncogene, GTPase)
- HRAS (HRas proto-oncogene, GTPase)
- LMNA (lamin A/C)
- RASA1 (RAS p21 protein activator 1)
- NRAS (NRAS proto-oncogene, GTPase)
- XPC (XPC complex subunit, DNA damage recognition and repair factor)
- ERCC2 (ERCC excision repair 2, TFIIH core complex helicase subunit)
- TMC6 (transmembrane channel like 6)
- ERCC3 (ERCC excision repair 3, TFIIH core complex helicase subunit)
- MSH2 (mutS homolog 2)
- SUFU (SUFU negative regulator of hedgehog signaling)
- RECQL4 (RecQ like helicase 4)
- ERCC4 (ERCC excision repair 4, endonuclease catalytic subunit)
- DDB2 (damage specific DNA binding protein 2)
- SMO (smoothened, frizzled class receptor)
- PTCH2 (patched 2)
- MSH6 (mutS homolog 6)

Gene list: Basal cell nevus
